GO term: negative regulation of chondrocyte development
Species: Homo sapiens
Database: Gene Ontology annotations
Description: Any process that decreases the rate, frequency, or extent of the process whose specific outcome is the progression of a chondrocyte over time, from its commitment to its mature state. Chondrocyte development does not include the steps involved in committing a chondroblast to a chondrocyte fate.
Identifier: GO:0061182
Parent terms: is a negative regulation of cell development; is a negative regulation of chondrocyte differentiation; is a regulation of chondrocyte development
Regulates: negatively regulates chondrocyte development
Aspect: biological process
Evidence codes: IBA biological aspect of ancestor; IDA direct assay

Genes annotated directly (3):
- RFLNB (refilin B): involved in, IBA
- PTHLH (parathyroid hormone like hormone): acts upstream of or within, IDA PMID:90087
- RFLNA (refilin A): involved in, IBA
